Organism: Rattus norvegicus
Source: Rat Genome Database disease ontology annotations
Evidence codes: ISO sequence orthology

Genes annotated directly (4):
- Agtr1a (angiotensin II receptor, type 1a): ISO from OMIM; ISO from CTD PMID:16116425; ISO from ClinVar PMID:16116425
- Agt (angiotensinogen): ISO from OMIM; ISO from CTD PMID:16116425; ISO from ClinVar PMID:24452034
- Ace (angiotensin I converting enzyme): ISO from OMIM; ISO from CTD PMID:16116425; ISO from ClinVar PMID:16116425
- Ren (renin): ISO from OMIM; ISO from CTD PMID:16116425; ISO from ClinVar PMID:16116425; 1 more

Disease: Renal Tubular Dysgenesis
This disease is a severe disorder of renal tubular development characterized by persistent fetal anuria and perinatal death, probably due to pulmonary hypoplasia from early-onset oligohydramnios (the Potter phenotype). Absence or paucity of differentiated proximal tubules is the histopathologic hallmark of the disorder.
Identifier: DOID:9006137
Synonyms: Allanson Pantzar McLeod Syndrome; autosomal recessive renal tubular dysgenesis; Primitive renal tubule syndrome; Renal tubular dysgenesis; RENAL TUBULAR DYSGENESIS OF GENETIC ORIGIN; Renotubular dysgenesis
Parent terms: is a kidney disease
